# TMEM59

Organism: Homo sapiens
Source: miEAA, NPInter precursor

microRNAs (2):
- hsa-mir-1260b
- hsa-mir-421
